Organism: Homo sapiens
Source: Harmonizome dataset Reactome Pathways 2014
Set type: pathway

Genes (13):
ACVR1B, ACVR1C, ACVR2A, ACVR2B, DRAP1, FOXH1, FST, FSTL3, INHBA, INHBB, SMAD2, SMAD3, SMAD4

Gene list: Signaling by Activin
Link: http://www.reactome.org/PathwayBrowser/#/R-HSA-1502540
